CSRNP2 (cysteine and serine rich nuclear protein 2)
Homo sapiens, ChEA3 tissue library, liver

Content: genes co-expressed with the factor in samples of this tissue

Co-expressed genes (300):
C22orf23 LL0XNC01-240C2.1 ZNF532 SLC37A3 H2BW2 ZDHHC5 DBN1 TBC1D20 ZBED4 ZBTB4 CSNK1E KDM5B UBTD2 RP11-428P16.2 RALGAPB DNAJB5 MFGE8 MEX3C SPTAN1 DLG5 LHFPL2 ADAM17 FKBP10 LLGL1 ARHGEF17
GPR161 CAMSAP2 EIF4G2 PACS1 POFUT2 SMG6 SOX4 FZD7 ABL1 DESI2 TMSB15B CCNJ DNAAF9 RTL6 FNBP1L LAMC1 MEIS3P1 APBB1 ARHGEF10 RAB23 CTD-2331H12.5 USP22 MAP4 PLXNA3 CD276
FGD1 MEIS3 CKAP4 TMEM240 PRDM4 GNAS NEO1 TP53BP1 MICALL1 ACTR1A MXRA7 KIRREL1 TRPC1 PPRC1 JOSD1 QRICH1 GNB1 CCNK SPINDOC SPIRE1 NLGN2 GPR107 KLC1 PPP4R1 DMRTC1
NACAD EPHA4 ZNF827 USP11 NRK TMEM200A PIP5K1C MPZL1 ZDHHC7 CASC3 FAF2 STC2 CCDC160 RBM15B ATP2B1 CDK16 UBA1 TSPYL3 ROR2 CTNNA1 ANKRD52 UBE2Z LAMB1 GBF1 CACNB3
GNB3 PHKA1 SLC9A1 HMGXB3 CAMSAP1 TMEM43 RAB11FIP5 RHBDF1 SYDE1 KCTD10 TTC3 ZNF135 TPBG IPPK ARMCX2 BRD1 ITPKC PTPN9 SPIN1 RBMS2 SERPINH1 GJA1 ZFP28 CHPF2 SH3PXD2B
HNRNPA0 SPATS2 TRIO GPR173 YKT6 CHD3 PLXNA1 CBX1 SNPH SH3GLB1 POPDC1 ENTPD4 ADAM10 SNX12 TYRO3 MORF4L1 B3GNT9 PPP2R3A EFEMP2 SIPA1L1 ATF4 ARL10 AC108448.2 LZTS2 HDAC7
KDM5C CAPN2 BMPR1A GOLGA3 SH3RF1 GPSM1 KIF7 ATP8B2 SMARCD3 FLNC MARCKS MB21D2 DCLK2 YEATS2 GTF2IP4 FOXJ3 FKBP9 FAM168B ADAMTS7 TNFRSF10B RBM44 PTPN13 TAS2R5 NCKAP1 DTX3
PIP5K1A GAB2 CALU DMRTC1B CCDC6 SYNJ2 TMEM132A IGF2R ZFHX2 NCS1 LRRC41 RAI1 SLC38A1 CDR2L LAMB2 XPR1 SAMTOR FAM199X LIMK1 ENAH MAML2 NLGN3 DYNC1LI2 SLC12A4 PLEKHG2
FAM219A CREB3L2 RASSF8 P3H3 BRSK1 MAP3K12 MAP1B MSL1 EXOC6B ZMIZ1 FBLIM1 PALM2AKAP2 MANBA SLC3A2 ZNF416 SGTB EXT2 NRSN2 KCTD2 PLEKHA8 SAMD8 FAP HOMER3 KIAA0753 TMEM184B
ZNF229 RAB3GAP1 SCUBE3 SCRN1 SUCO CHST14 LUZP1 CBARP FAM131B P3H2 NHS TFE3 VANGL2 GTF3C4 LRCH2 CCDC136 ATXN7L3 ELOVL4 FN1 DZIP1 RNF145 DVL3 ZSCAN1 CABCOCO1 CARM1
RP13-39P12.2 PITX3 MAST2 PRAG1 GZF1 BRD2 TXNP5 MORF4L2 YWHAG MAP6 MMP14 DOCK1 DAPK3 GDF11 AP000349.1 AP000349.2 PTPDC1 MYOCD PALLD FAM171A2 CTNNB1 MTCL2 MARVELD1 PHF13 TRAM2
SCARF2 TCAF1 DYNC1H1 CMTM4 TREX2 ETV3 FXR2 GPC4 S1PR3 DNAJC18 TRIM6 SETD5 WLS ZNF134 DZIP1L TPM4 EFNB2 LAYN DDX42 RYK GPX8 TCEAL3 FOSL2 VAT1 TJP1
